# positive regulation of podocyte apoptotic process

Organism: Macaca mulatta
Source: Gene Ontology annotations
Aspect: biological process
Evidence codes: IEA electronic annotation

Any process that activates or increases the frequency, rate or extent of glomerular visceral epithelial cell apoptotic process.

Genes annotated directly (2):
- PLA2G1B (phospholipase A2 group IB): involved in, IEA
- PLA2R1 (phospholipase A2 receptor 1): involved in, IEA

Identifier: GO:1904635
Synonyms: positive regulation of glomerular podocyte apoptotic process; positive regulation of glomerular visceral epithelial cell apoptotic process; up regulation of glomerular podocyte apoptotic process; up regulation of glomerular visceral epithelial cell apoptotic process; up regulation of podocyte apoptotic process; up-regulation of glomerular podocyte apoptotic process
Parent terms: is a positive regulation of epithelial cell apoptotic process; is a regulation of podocyte apoptotic process
Regulates: positively regulates podocyte apoptotic process
